# regulation of interleukin-23 production

Organism: Bos taurus
Source: Gene Ontology annotations
Aspect: biological process
Evidence codes: IEA electronic annotation

Any process that modulates the frequency, rate, or extent of interleukin-23 production.

Genes annotated directly (1):
- TGFB1 (transforming growth factor beta 1): involved in, IEA

Further genes annotated to more specific terms (5):
RAC1, IFNG, CSF2, PLCG2, IL17A

Identifier: GO:0032667
Synonyms: regulation of IL-23 biosynthetic process; regulation of IL-23 production
Parent terms: is a regulation of cytokine production
Regulates: regulates interleukin-23 production
Child terms with annotated genes: negative regulation of interleukin-23 production (1); positive regulation of interleukin-23 production (4)
